SATB2 (SATB homeobox 2)
Homo sapiens, ChEA3 tissue library, upper GI

Content: genes co-expressed with the factor in samples of this tissue

Co-expressed genes (300):
ANO9, NEU4, CTC-344H19.6, MUC2, ZNF965P, HIRAP1, SRD5A3P1, RBMXL3, GSG1L, GAL3ST2, RP11-434H6.2, RP11-47A17.2, AC024060.1, SLC6A7, SPMAP2L, RP11-578F21.6, URAD, TMEM72, NXPE1, SDHDP2, FOXE3, RP11-241M13.2, BCRP8, KIR3DS1, ELOA2,
AC104073.1, RP11-697N18.2, AC005838.2, RXFP4, RP5-998G20.1, RP11-148O7.2, PRB1, NXPE4, RP11-382N13.3, CHCHD4P4, PVRIG2P, WNK2, RP5-1061H20.3, ALG1L8P, KCNA6, PCDH8P1, AC017028.1, CCDC92B, DUSP8P2, UGT1A13P, KB-1247B1.1, PCK1, RPS3P2, FAM47A, GPT,
CHAT, RP11-328P23.3, RP11-7G12.2, FOXD2, MYL6BP1, FKBP1AP2, AGGF1P6, CDC42EP3P1, AC092384.1, CTB-25J19.1, H3-4, RP11-95J11.1, TRBV29OR9-2, YR211F11.2, RP11-212F11.1, RP11-77K12.1, AC096649.1, SLC32A1, RP11-172C16.5, CDX1, OAZ2, RP11-613E4.4, RP11-62C3.10, RP11-15J10.9, CEACAM16,
RP11-560G2.2, FAAH, ATOH1, AC129492.1, DDI1, GRIN1, AC018867.1, ITIH3, RP11-43P8.2, WFDC6, YTHDF1P1, DISP2, MTCO3P9, NRSN1, AIFM3, RP11-440E5.1, DADB-127H9.10, GP9, MPST, RP11-451H23.1, TMEM238, SOWAHA, LGALS4, SP8, RP11-407N17.2,
RP4-659I19.1, CDX2, ANGPTL8, FCGBP, CA7, ZNF511-PRAP1, KLK15, STUM, RETNLB, OMP, HAND1, HTATSF1P2, REPS2, DGKZP1, RP11-343B22.2, CTD-3222D19.2, RP11-172C16.4, DGKQ, AMN, RP11-349G13.3, TYRO3P, PROB1, KCNJ9, PPP2R2DP1, CTAGE14P,
SPACA4, MYO7B, RP11-641C17.1, RP11-795J1.2, GUSBP8, HOXA11, RP11-823P9.3, H2AZP6, ARHGEF10L, UGT1A9, OR2A13P, LA16C-360H6.2, RP11-255H23.5, CES3, PHGR1, RP11-346C16.2, LEFTY1, AJM1, PADI2, RP11-141C7.3, RPL35AP30, ABR, RP11-379I19.2, TUBAL3, RP11-678G14.5,
TRAJ33, ZIC3, CROCC, ZFHX3, MYO1D, PTGDR, CDHR1, ANKRD30BL, TPM3P7, TFAP2E, RP11-357K9.2, BUB1P1, ABCG8, RP11-169D4.4, C17orf100, SKOR2, CRACR2B, GULOP, RNF113B, SLC25A6P3, RP11-1007J8.1, CLDN3, CTD-2266L18.1, HSD11B2, BICDL2,
D2HGDH, ZNF491, LLGL2, SBF1P1, RP11-443P15.2, RP11-12J10.3, RP11-780M14.1, NPY4R, MYH14, CDSN, USP35, PRELID1P3, LETM1P2, TRPM4, AGGF1P2, EIF4HP2, SH3GL1P2, PRR5L, DTX2P1, HMGA1P2, RP11-208G20.3, UBE2FP1, RP11-807H22.6, CC2D1A, CTD-2547E10.3,
RP11-314N13.10, ATP2A3, FBXL8, ARL2BPP7, ANO7, RP4-775C13.2, NRARP, RP11-354B3.1, DUX4L9, ACSS2, NEURL1, ADCY6, CCNJP2, RP11-471L13.3, CCDC87, RP4-800G7.3, AC114812.5, RAB19, PCNAP1, AC133644.3, HSPD1P11, GNG10P1, ATF4P3, CTD-2012J19.1, KCNV2,
RP11-497H16.5, CXorf58, TNRC18, RP11-295P9.2, MAB21L2, RP11-110J1.2, RP11-476C8.2, CAPN15, EPPK1, RP11-424M22.1, TRIM15, SDHAP1, RP11-374M1.9, MS4A12, NXPE2, MYO9B, LDHD, YES1P1, AC024937.4, NOTCH1, THEM6, AC009299.5, HOXC12, DCP1B, CTC-398G3.6,
AC073264.10, TCAP, BEST2, RBP4, GAPDHP27, KRT19P6, RP11-131O15.2, IL17RE, WFDC13, RP11-667M19.1, VPS51, LIME1, POLR2KP2, SNRNP70, ZZEF1, RAD51L3-RFFL, LRRC26, RP11-181D18.4, RP11-525G12.1, RP11-178C3.8, SPIRE2, SLC9B1, RAET1M, NHERF4, QTRT1P1,
RP11-157L3.10, RP11-666F17.2, RP11-80H5.5, AC003005.4, GTF3C2, AC019206.1, CSNK1G2, AC005094.2, HMGN1P38, RP11-232A1.2, MIB2, ENTPD8, ZNRF2, BAIAP2L2, RPSAP6, RNF186, UGT3A1, CHRNA6, DDTP1, HNRNPUL2-BSCL2, MICAL3, RP11-478C6.1, TOR4A, RPEP3, LLNLR-276E7.1
